Gene list: PMC3703268 F6
Species: Homo sapiens
Database: Enrichr library PFOCR Pathways 2023
Study: PMC3703268
Set type: genes read from a pathway figure of a published paper
Resource: https://pfocr.wikipathways.org/

Genes (37):
- NCOA6 (nuclear receptor coactivator 6)
- MAPRE1 (microtubule associated protein RP/EB family member 1)
- APC (APC regulator of Wnt signaling pathway)
- TGFBR1 (transforming growth factor beta receptor 1)
- SKIL (SKI like proto-oncogene)
- NDRG1 (N-myc downstream regulated 1)
- TTPAL (alpha tocopherol transfer protein like)
- MAP2K4 (mitogen-activated protein kinase kinase 4)
- ZNF7 (zinc finger protein 7)
- SMAD7 (SMAD family member 7)
- SMAD3 (SMAD family member 3)
- ZFYVE9 (zinc finger FYVE-type containing 9)
- CREBBP (CREB binding lysine acetyltransferase)
- CPNE1 (copine 1)
- HSF1 (heat shock transcription factor 1)
- TGFB1 (transforming growth factor beta 1)
- MAP3K7 (mitogen-activated protein kinase kinase kinase 7)
- ZFP7
- TGIF2 (TGFB induced factor homeobox 2)
- TRIB1 (tribbles pseudokinase 1)
- E2F1 (E2F transcription factor 1)
- TGFB2 (transforming growth factor beta 2)
- CLU (clusterin)
- TGFB3 (transforming growth factor beta 3)
- SMAD2 (SMAD family member 2)
- SMAD4 (SMAD family member 4)
- MYC (MYC proto-oncogene, bHLH transcription factor)
- MAPK3 (mitogen-activated protein kinase 3)
- FOXH1 (forkhead box H1)
- NCOA3 (nuclear receptor coactivator 3)
- HNF4A (hepatocyte nuclear factor 4 alpha)
- MYBL2 (MYB proto-oncogene like 2)
- PPP2R2A (protein phosphatase 2 regulatory subunit Balpha)
- TGFBR2 (transforming growth factor beta receptor 2)
- NCOR1 (nuclear receptor corepressor 1)
- EP300 (EP300 lysine acetyltransferase)
- MAP2K1 (mitogen-activated protein kinase kinase 1)
